Relations of Homo sapiens SOD3 in curated interaction databases, through Pathway Commons

SOD3 interacts with ASPH (IntAct/BioGRID) [PMID 32296183]; ECSIT (BioGRID) [PMID 33961781]; FBLN5 (HPRD) [PMID 15528465]; GOLM2 (BioGRID) [PMID 32296183]; KCNIP1 (IntAct/BioGRID) [PMID 32296183]; KCNIP3 (IntAct/BioGRID) [PMID 32296183]; SGTA (IntAct/BioGRID) [PMID 25416956]; SGTB (IntAct/BioGRID) [PMID 32296183]; SQSTM1 (BioGRID) [PMID 30581152]; UBQLN1 (IntAct/BioGRID) [PMID 32296183]; UBQLN2 (IntAct/BioGRID) [PMID 32296183].